Human rhinovirus A49 1B
Homo sapiens, Enrichr library Virus-Host PPI P-HIPSTer 2020

Set type: human proteins that interact, or are predicted to interact, with a virus or viral protein
Resource: http://phipster.org/

Genes (21):
APP, BAG3, BRCA1, CD46, CD55, FN1, GRB2, ICAM1, ITGA4, NPM1, SELP, SFN, SRC, STAT1, VCAM1, YWHAB, YWHAE, YWHAG, YWHAH, YWHAQ, YWHAZ
